Compound: BECLOMETHASONE DIPROPIONATE
Species: Homo sapiens
Database: DSigDB
Evidence: PubChem bioassay activity

Targets (9):
- NFE2L2 (NFE2 like bZIP transcription factor 2): Potency 0.0058 uM
- CYP19A1 (cytochrome P450 family 19 subfamily A member 1): Potency 2.6603 uM
- NR3C1 (nuclear receptor subfamily 3 group C member 1): Ratio Potency (uM) 0.00248501 uM
- TDP1 (tyrosyl-DNA phosphodiesterase 1): Potency 16.3601 uM; Potency 21.136 uM; Potency 23.715 uM
- AHR (aryl hydrocarbon receptor): Potency 10.5909 uM
- AR (androgen receptor): Potency 0.0094 uM; Ratio Potency (uM) 0.0337801 uM
- IL1B (interleukin 1 beta)
- CFTR (CF transmembrane conductance regulator)
- ADAM10 (ADAM metallopeptidase domain 10)
